Organism: Homo sapiens
Source: Enrichr library GeDiPNet 2023
Set type: genes associated with a disease
Resource: http://gedipnet.bicnirrh.res.in/

Genes (9):
- XRCC2 (X-ray repair cross complementing 2)
- PALB2 (partner and localizer of BRCA2)
- PPM1D (protein phosphatase, Mg2+/Mn2+ dependent 1D)
- CDH1 (cadherin 1)
- SLC67A1 (solute carrier family 67 member 1)
- KLLN (killin, p53 regulated DNA replication inhibitor)
- BRCA1 (BRCA1 DNA repair associated)
- RAD54L (RAD54 like)
- BRCA2 (BRCA2 DNA repair associated)

Gene set: Hereditary Breast Cancer
